Structure: ABplaaaapa
Species: Caenorhabditis elegans
Database: WormBase anatomy annotations
Description: Embryonic cell of pedigree ABplaaaapa, precursor of hyp6 syncytium.
Identifier: WBbt:0005969
Parent terms: is a embryonic cell

Genes expressed here (4):
- ten-1 (EGF-like domain-containing protein;Teneurin-1;Tox-GHH domain-containing protein): WBPaper00025239
- egl-18 (Putative transcription factor egl-18): WBPaper00004833
- hcp-3 (Histone H3-like centromeric protein hcp-3): uncertain, WBPaper00005281
- elt-6 (Transcription factor elt-6): WBPaper00004833

Genes expressed here: WBPaper00040986 (7):
cdc-5L, ceh-41, fkh-4, nhr-25, pha-4, sup-37, zip-8
